Organism: Homo sapiens
Source: Enrichr library MAGNET 2023
Set type: genes differentially expressed in disease samples or models against controls
Resource: https://magnet-winterlab.herokuapp.com/

Genes (166):
ABCD2, ACAA2, ACADVL, ACAP3, ADAP1, ADD3, ADIPOR2, AGPAT4, AHNAK, AK8, AKAP13, ALOX5, ALOX5AP, ANXA1, ANXA2, APLP2, APP, ARHGDIB, ARL6IP4, ATG7, ATP2A3, ATP5F1B, ATP6V1B2, AURKAIP1, BANF1,
BATF, BHLHE40, BNIP3L, BST1, CALM1, CAMKK2, CAPG, CAPN2, CD24, CD36, CDC42EP3, CDKN1A, CEBPB, CORO1C, COTL1, COX6A1, CPT1A, CSF2RA, CYBB, CYTIP, DCTN3, DDX41, DEF6, DEF8, DEGS1,
DEPTOR, DGKA, DGKG, DNASE1L1, DOK3, DPP9, EBNA1BP2, EIF5A, EMILIN1, EMILIN2, EMP3, ENO1, F10, FABP4, FABP5, FARP1, FKBP8, FLOT2, FN1, FRRS1, FUT7, FXYD5, GDA, GLIPR2, GPX4,
GSTM1, GYG1, HDGF, HOPX, HPCAL1, IDH1, INCENP, IQGAP1, ITGB2, KCNAB2, KLF13, KLF9, LRRFIP2, LSP1, METRNL, MGST1, MOCOS, MPP1, MRI1, MSRA, NCF2, NCOA1, NDUFB6, NDUFB8, NDUFS7,
NEDD9, NFE2, NFIL3, NKIRAS2, NOL12, NRDC, P2RY2, PARL, PDLIM1, PDLIM7, PFKP, PGD, PIGQ, PITPNA, PLAUR, PLEC, PLIN2, PLIN3, PLOD3, POLR2F, PRPF8, PRR13, PTGIR, PTPN7, PYGL,
RAC1, RARA, RARG, RASGRP4, RASSF3, RBM3, RBMS1, RDM1, RGS14, RHOA, RNH1, RUSC1, S100A10, SART1, SFXN3, SH3BGRL, SLPI, SMPDL3A, SNX1, SNX10, STK24, STK38, STOM, STXBP2, TAGLN2,
TAX1BP1, TBC1D2, TKT, TNFSF13, TPPP3, TRADD, TRAPPC5, TUSC1, UBE2A, UNC119, VIM, VOPP1, VPS53, WARS1, WDTC1, ZNHIT1

Set: Lung & Peritoneal MΦ 5 Lavin Et Al. 2014
